Organism: Homo sapiens
Source: Harmonizome dataset HMDB Metabolites of Enzymes
Set type: metabolite
Association: protein-metabolite associations by manual literature curation
Measurement: association by literature curation

Genes (42):
- ABHD4 (abhydrolase domain containing 4, N-acyl phospholipase B)
- ATP10A (ATPase phospholipid transporting 10A (putative))
- ATP10B (ATPase phospholipid transporting 10B (putative))
- ATP10D (ATPase phospholipid transporting 10D (putative))
- ATP11A (ATPase phospholipid transporting 11A)
- ATP11B (ATPase phospholipid transporting 11B (putative))
- ATP11C (ATPase phospholipid transporting 11C (ATP11C blood group))
- ATP8A1 (ATPase phospholipid transporting 8A1)
- ATP8A2 (ATPase phospholipid transporting 8A2)
- ATP8B1 (ATPase phospholipid transporting 8B1)
- ATP8B2 (ATPase phospholipid transporting 8B2)
- ATP8B3 (ATPase phospholipid transporting 8B3)
- ATP8B4 (ATPase phospholipid transporting 8B4 (putative))
- ATP9A (ATPase phospholipid transporting 9A)
- CEPT1 (choline/ethanolamine phosphotransferase 1)
- NAPEPLD (N-acyl phosphatidylethanolamine phospholipase D)
- PEBP1 (phosphatidylethanolamine binding protein 1)
- PEBP4 (phosphatidylethanolamine binding protein 4)
- PEMT (phosphatidylethanolamine N-methyltransferase)
- PISD (phosphatidylserine decarboxylase)
- PLA2G10 (phospholipase A2 group X)
- PLA2G12B (phospholipase A2 group XIIB)
- PLA2G1B (phospholipase A2 group IB)
- PLA2G2D (phospholipase A2 group IID)
- PLA2G2E (phospholipase A2 group IIE)
- PLA2G2F (phospholipase A2 group IIF)
- PLA2G3 (phospholipase A2 group III)
- PLA2G4A (phospholipase A2 group IVA)
- PLA2G4B (phospholipase A2 group IVB)
- PLA2G5 (phospholipase A2 group V)
- PLA2G6 (phospholipase A2 group VI)
- PLD1 (phospholipase D1)
- PLD2 (phospholipase D2)
- PLD3 (phospholipase D family member 3)
- PLD4 (phospholipase D family member 4)
- PLSCR1 (phospholipid scramblase 1)
- PLSCR2 (phospholipid scramblase 2)
- PLSCR3 (phospholipid scramblase 3)
- PLSCR4 (phospholipid scramblase 4)
- PLSCR5 (phospholipid scramblase family member 5)
- PLTP (phospholipid transfer protein)
- SELENOI (selenoprotein I)

Gene list: PE(22:0/P-16:0)
Link: http://www.hmdb.ca/metabolites/HMDB09510
